Organism: Rattus norvegicus
Source: miRDB v6.0
Method: targets predicted by MirTarget, scored from 50 to 100; a score above 80 is most likely real

Predicted targets, score 80 to 90 (26):
Ago4, Atrn, C2cd5, Cnot7, Crebzf, Esrrg, Gpr88, Mab21l1, Mtmr4, Nfrkb, Pof1b, Poglut1, Prpf38b, Rab22a, Rab9a, Radil, Rap2c, Rpusd4, Saxo6, Slc19a1, Smarcd1, Tnrc18, Trpc4ap, Ubxn7, Urb2,
Zfp84

Predicted targets, score 90 to 100 (8):
- Cttnbp2 (cortactin binding protein 2)
- Hoxc10 (homeo box C10)
- Ppp2r2a (protein phosphatase 2, regulatory subunit B, alpha)
- Rpl37a (ribosomal protein L37A)
- Sema4c (semaphorin 4C)
- Slc7a3 (solute carrier family 7 member 3)
- Sod2 (superoxide dismutase 2)
- Vps35 (VPS35 retromer complex component)

microRNA: rno-miR-136-5p
